Disease: Spastic Ataxia 9, Autosomal Recessive
Species: Homo sapiens
Database: Rat Genome Database disease ontology annotations
Identifier: DOID:9000187
Synonyms: SPAX9
Parent terms: is a spastic ataxia
Evidence codes: IAGP association of genotype and phenotype

Genes annotated directly (1):
- CHP1 (calcineurin like EF-hand protein 1): IAGP from OMIM
